Organism: Dictyostelium discoideum
Source: Gene Ontology annotations
Aspect: cellular component
Evidence codes: IBA biological aspect of ancestor; IEA electronic annotation

Genes annotated directly (1):
- DDB_G0274953 (hypothetical protein): part of, IEA; IBA

GO term: RNA polymerase I core factor complex
A RNA polymerase I-specific transcription factor complex that is required for the transcription of rDNA by RNA polymerase I. In yeast the complex consists of Rrn6p, Rrn7p, and Rrn11p.
Identifier: GO:0070860
Parent terms: is a RNA polymerase I transcription regulator complex
